Organism: Homo sapiens
Source: Enrichr library DSigDB
Set type: genes related to a drug: targets, kinase assay hits, perturbation signatures and literature links
Resource: http://tanlab.ucdenver.edu/DSigDB/DSigDBv1.0/

Genes (29):
- GSK3B (glycogen synthase kinase 3 beta)
- RPS6KB1 (ribosomal protein S6 kinase B1)
- ROCK1 (Rho associated coiled-coil containing protein kinase 1)
- CHEK1 (checkpoint kinase 1)
- ITPKC (inositol-trisphosphate 3-kinase C)
- AKT2 (AKT serine/threonine kinase 2)
- SGK1 (serum/glucocorticoid regulated kinase 1)
- PIM1 (Pim-1 proto-oncogene, serine/threonine kinase)
- MAPK8 (mitogen-activated protein kinase 8)
- MAP2K1 (mitogen-activated protein kinase kinase 1)
- USP1 (ubiquitin specific peptidase 1)
- MAPK14 (mitogen-activated protein kinase 14)
- CSNK2A1 (casein kinase 2 alpha 1)
- GEM (GTP binding protein overexpressed in skeletal muscle)
- MAPK11 (mitogen-activated protein kinase 11)
- MAPK1 (mitogen-activated protein kinase 1)
- KAT2A (lysine acetyltransferase 2A)
- CYP3A4 (cytochrome P450 family 3 subfamily A member 4)
- VDR (vitamin D receptor)
- NFE2L2 (NFE2 like bZIP transcription factor 2)
- AKT1 (AKT serine/threonine kinase 1)
- LCK (LCK proto-oncogene, Src family tyrosine kinase)
- PIM2 (Pim-2 proto-oncogene, serine/threonine kinase)
- AKT3 (AKT serine/threonine kinase 3)
- MAPK12 (mitogen-activated protein kinase 12)
- PRKCA (protein kinase C alpha)
- ATXN2 (ataxin 2)
- NFKB1 (nuclear factor kappa B subunit 1)
- ATAD5 (ATPase family AAA domain containing 5)

Gene list: 4,5,6,7-tetrabromobenzotriazole TTD 00000863
